Organism: Homo sapiens
Source: Enrichr library Rare Diseases AutoRIF ARCHS4 Predictions
Set type: genes associated with a disease
Resource: https://amp.pharm.mssm.edu/geneshot/

Genes (200):
PARVG, FNBP1, TAP1, GMIP, ADGRE5, KDM2A, STXBP2, NOD2, SPI1, XPO6, NCF1C, CD53, TYK2, CCDC88B, PIK3CD, VASP, CSF2RB, VAV1, IKZF1, TNFRSF14, SELPLG, DOCK8, IL4R, RGS14, PSD4,
MAN2B1, MOB3A, EHBP1L1, STAT5A, NADK, TRAPPC10, PACS1, ZDHHC18, ARHGAP25, PTPN6, ITGAX, STAT5B, TMC8, CRTC2, GBP2, LIMD2, PARP10, NCKAP1L, ADCY7, PPP1R18, SHKBP1, RHOG, NLRC5, LYN, APOBR,
SIPA1, CARD11, RAB35, DNM2, WAS, ADAR, NCF1B, GNAI2, TGFB1, ABCA7, PRKCD, MX2, EML3, RASSF5, RELT, NFKB2, HLA-B, TFEB, PIK3R5, PLCB2, BCL3, LCP2, ELL, RAC2, TNFRSF1B,
LITAF, APBB1IP, RIN3, ADAM8, MLLT6, LGALS9, PPM1M, FGD3, KLF13, PLEKHA2, ARHGEF18, NUP210, HLA-E, LAPTM5, TRAF1, ARAP1, SH3BP1, SMAP2, DOK3, INPP5D, NCF1, PILRA, ARHGAP9, CORO1A, JAK3,
WIPF1, CDC42SE1, PPP6R1, UNC93B1, MYO1F, ATP2A3, LILRB3, CD37, DEF6, TMC6, SUN2, ELF4, RUNX3, CORO7, HLA-C, STAT6, RELB, LSP1, DENND4B, IL10RA, ALOX5, EFHD2, LILRB2, TAGAP, MAP4K1,
VSIR, TRAPPC14, ETS1, AKNA, ARHGAP4, ARRB2, THEMIS2, UNC13D, SBNO2, KDM6B, CSK, HCLS1, DOCK2, CARMIL2, UBALD2, MAPKAPK2, RASAL3, GRK2, ACAP1, GPSM3, AP5B1, FMNL1, NCF2, OGFR, MYO1G,
IRF1, NRROS, MYO9B, GAK, TRIM25, GRK6, ARHGAP27, IL17RA, RASGRP2, PIK3AP1, CCDC88C, TBC1D10C, EVI2B, RNF166, TEP1, MGAT1, CYTH4, FAM53B, HCK, IRF5, SEPTIN9, ITGAL, ARHGEF2, EHD1, RPS6KA1,
ARHGAP45, TNIP1, STX11, KIAA0040, LRCH4, TCIRG1, ICAM3, CD48, HLA-A, IL16, FGR, STK40, DENND1C, RAPGEF1, CYTH1, SASH3, NBEAL2, PTK2B, LCP1, FBRS, CYBA, PRMT2IP, ARHGAP30, PTPRC, ARHGEF1

Gene list: Indolent B cell lymphoma
